Phenbenzamine H1-Antihistamine Action
Mus musculus, PathWhiz, Enrichment Map gene sets

Identifier: PW060645
Note: members projected from human orthologs

Genes (8):
Plcb1, Itpr1, Nfkb1, Prkcb, Gnaq, Gnb1, Hrh1, Gng2
